Organism: Caenorhabditis elegans
Source: Alliance of Genome Resources disease annotations
Evidence codes: IEA electronic annotation

Associated genes (2):
- cpi-2 (Cystatin cpi-2): implicated via orthology, IEA based on CST6 (Hsa)
- K08B4.7 (Cystatin): implicated via orthology, IEA based on CST6 (Hsa)

Disease: ectodermal dysplasia 15
An ectodermal dysplasia characterized by onset in early childhood of hypotrichosis and absence of sweating except with extreme exercise that has material basis in homozygous or compound heterozygous mutation in the CST6 gene on chromosome 11q13.1.
Identifier: DOID:0111651
Synonyms: ECTD15; Ectodermal Dysplasia 15, Hypohidrotic/Hair Type
Parent terms: is a autosomal recessive disease; is a hypohidrotic ectodermal dysplasia
